Organism: Homo sapiens
Source: Alliance of Genome Resources disease annotations
Evidence codes: IAGP association of genotype and phenotype

Associated genes (1):
- SCN3A (sodium voltage-gated channel alpha subunit 3): implicated, IAGP

Disease: familial focal epilepsy with variable foci 4
A familial focal epilepsy with variable foci that is characterized by onset of focal seizures in the first years of life and that has material basis in heterozygous mutation in the SCN3A gene on chromosome 2q24.
Identifier: DOID:0081424
Synonyms: FFEVF4
Parent terms: is a familial focal epilepsy with variable foci
